Organism: Mus musculus
Source: Mouse Genome Informatics, Mammalian Phenotype annotations of single-gene genotypes

Genes whose perturbation gives this phenotype (5):
- b2b2696.1Clo: b2b2696.1Clo/b2b2696.1Clo
- b2b2696Clo: b2b2696Clo/b2b2696Clo
- b2b2821Clo: b2b2821Clo/b2b2821Clo
- Dnah5 (dynein, axonemal, heavy chain 5): Dnah5<b2b2925Clo>/Dnah5<b2b2925Clo>
- Pdgfra (platelet derived growth factor receptor, alpha polypeptide): Pdgfra<tm2Sor>/Pdgfra<tm2Sor> PMID:20071345

Further genes annotated to more specific terms (2):
- b2b2736Clo
- Cfc1 (cryptic, EGF-CFC family member 1)

Phenotype: total anomalous pulmonary venous connection
abnormal development and attachment of all four pulmonary veins that normally attach to the left atrium of the heart, resulting in complete anomalous drainage back into the systemic venous circulation via an anomalous connection to the right atrium, the superior or inferior vena cava, the innominate vein, the coronary sinus or the left subclavian artery; in TAPVC, none of the four pulmonary veins are attached to the left atrium
Identifier: MP:0010441
Synonyms: TAPVC; TAPVD; TAPVR; total anomalous pulmonary venous drainage; total anomalous pulmonary venous return; totally anomalous pulmonary venous return
Parent terms: is a anomalous pulmonary venous connection
Child terms with annotated genes: total anomalous pulmonary venous connection, intracardiac (2)
